Organism: Drosophila melanogaster
Source: Alliance of Genome Resources curated wild-type expression

Genes expressed here (8):
- bib (big brain): (prepupal stage P1, in situ reporter) PMID:19324031; (third instar larval stage, in situ reporter) PMID:19324031; 3 more
- bowl (brother of odd with entrails limited): (prepupal stage P3, immunohistochemistry) PMID:19324031; (prepupal stage P1, immunohistochemistry) PMID:19324031; 3 more
- Delta (delta): (prepupal stage P1, immunohistochemistry) PMID:19324031; (prepupal stage P4, immunohistochemistry) PMID:19324031; 3 more
- disco (disconnected): (third instar larval stage, in situ reporter) PMID:19756755
- lbe (ladybird early): (prepupal stage P1, immunohistochemistry) PMID:17205126
- nub (nubbin): (third instar larval stage, immunohistochemistry) PMID:19324031; (prepupal stage P3, immunohistochemistry) PMID:19324031; 3 more
- Ser (Serrate): (early third instar larval stage, immunohistochemistry) PMID:11714676; (early third instar larval stage, in situ reporter) PMID:11714676
- TfAP-2 (Transcription factor AP-2): (prepupal stage P2, immunohistochemistry) PMID:19324031; (prepupal stage P1, immunohistochemistry) PMID:19324031; 3 more

Structure: presumptive coxa
Region of the ventral thoracic disc that will develop into a coxa.
Identifier: FBbt:00046007
Parent terms: is a anlage; part of leg disc
